# CPNE6

Organism: Homo sapiens
Source: Harmonizome dataset Pathway Commons Protein-Protein Interactions
Set type: interacting protein
Association: protein-protein associations from low-throughput or high-throughput protein-protein interaction data
Measurement: association by data aggregation

copine VI (neuronal). This gene encodes a member of the copine family. Members of this family are calcium-dependent, phospholipid-binding proteins with C2 domains, two calcium- and phospholipid-binding domains. Through their domain structure and lipid binding capabilities, these proteins may play a role in membrane trafficking. This protein is thought to be brain-specific and has a domain structure of two N-terminal C2 domains and one von Willebrand factor A domain. It may have a role in synaptic plasticity. [provided by RefSeq, Jul 2013] (NCBI Entrez Gene Database, 9362)

Genes (11):
AK5, MAPK11, GRB7, TTR, LAMTOR3, PIN1, SMN2, TK1, CDKN1A, ANXA7, OS9

Link: http://www.ncbi.nlm.nih.gov/gene/9362
